Organism: Homo sapiens
Source: ChEA3 tissue library, circulatory
Content: genes co-expressed with the factor in samples of this tissue

Co-expressed genes (300):
ATRIP, NELFA, RAB40C, IZUMO4, NUDT16L1, CMTM8, ZNF174, NOXA1, LRRC24, CFAP45, H2BC20P, MRPS26, CLP1, RASL10A, ZNF232, NAIF1, NICOL1, CCDC157, BRPF1, SNAPC4, ADCK5, CDK5R1, NT5M, TOP3B, NHERF1,
CHEK2P2, GLS2, OTUB2, MAP6D1, CHST10, LRRC14, RP5-862P8.2, NOXO1, ZNF707, EPOP, TNFSF9, RP11-756A22.7, MCRIP2, HOXD9, ENKD1, OSBPL7, SCAND1, ZNF746, WNT10B, TMEM203, TEN1, WASHC2FP, MED26, NUS1P1, MBD1,
FBXL6, NRN1L, RP11-195F19.5, SCO2, ZBTB9, CASTOR1, INCA1, CHMP4BP1, FZR1, SLC7A5P1, EXOSC4, PPP1R16A, RP11-277P12.6, ZNHIT2, SPMIP11, MESP1, ZNF584, BAAT, ZMYND15, PYCARD, ZNF335, HOXC10, TOP3BP1, ZSWIM3, SLC16A5,
LAG3, GNB1L, PDXP, ZNRD2, RNF166, KMT5C, LYSMD2, C19orf38, COX5BP1, FAM238A, LCAT, NUDT8, PRADC1, IQCE, TMEM161A, DPH1, EMX1, SAP25, RP11-96L14.7, RP11-111F5.5, ATG4B, USP20, FOXH1, TPSD1, RP11-178C3.1,
ZNF324, CIMAP1B, ZFPL1, FN3KRP, GFI1, GPR19, RP11-834C11.12, FBXO16, ZGPAT, CH507-9B2.5, AFG2B, CLDN16, CTD-2006C1.13, C10orf55, SH3GL3, ZNF408, MGAT5B, GPR55, ZAR1L, LBX2, UQCC4, RCE1, GTPBP3, ORAI1, VAV2,
MRPL40P1, AURKAP1, RPL37P10, DUS1L, EPHA10, HOXB2, CNBD2, UBAC1, SMIM11P1, RP11-158I9.1, ARMC12, AKAP8, SLC68A1, BTN2A2, RP11-791G16.5, PSMB10, RP11-164O23.5, RP11-622A1.1, TMPOP1, PTP4A1P5, RP11-618I10.3, GARIN4, H2BC2P, CTD-2200P10.3, RP11-704M14.2,
CYCSP44, RP11-790I12.6, GPATCH11P1, RP11-589N15.1, TMEM51, LAIR2, MTCO2P33, INTS15, CTD-2353N24.1, SSX5, RP11-63A23.2, C19orf47, NDUFB9P1, C1GALT1P1, AGGF1P6, TRAV5, TSEN54, RP11-141C7.5, SULT6B1, TMPRSS11CP, TRAJ4, ELFN2, SETP7, DPPA5P1, CYCSP28,
OR10AA1P, EFCAB14P1, RPL31P9, RP11-810O3.2, RP6-22P16.1, PARP16, HIGD1AP3, CTD-2647E9.1, RP11-366M4.15, C19orf44, SLC7A6OS, PITHD1, ZNF576, RP11-331H13.1, MRPS18CP4, XTBD1P2, BARX1, GOLGA8F, CYCSP1, RP3-477M7.5, RPSAP73, RP11-829H16.1, C1DP4, AC004920.2, NUDT18,
FCGR1CP, SUGT1P2, GS1-115M3.4, CTD-2057J6.2, FADS2B, CYCSP43, RPL13AP, ARID3B, POLRMT, ITIH4, MYBPC2, RPS29P12, RPL39P33, FOXE1, DAGLA, HMGN2P34, TSNARE1, HIGD1AP14, SLC25A44, EIF4E2P2, HCG4P11, NEURL1, TRBJ2-1, ARMC7, CYB5AP4,
SPATA2L, AC074338.4, BRD9, DHX34, CTDP1, MTFP1, RP11-410C4.1, HMGN2P24, COMMD5, FAM131C, TMEM114, CYP21A2, FCHO1, RPL17P11, RPL21P24, IKBKG, EIF3KP3, RP11-411B6.6, HMGB3P18, RP11-420K14.1, KLF3P1, RP11-561N12.2, GPS2, CCDC120, RP11-699A7.1,
SYNGR1, TP53I13, DNAJC17, RPL39P28, RP11-190C22.1, FRMD8P1, TEKT3, MED29, PGLYRP2, LRWD1, RP11-315D16.2, CTD-2299I21.1, TMPRSS11A, CPA3, UBE2V1P3, KLF2P1, CLPS, CTC-398G3.1, ZNF735, CTD-2309H9.4, RP11-14K2.1, ZNRF1, NDUFB4P12, C1DP2, CAPN10,
NDUFS5P3, ACADS, HMGN2P9, ANKRD23, OR2T11, AOC1, IL27RA, RP11-366M4.17, CYCSP30, EIF1P6, CXXC1, TRAJ5, HDHD5, CTC-470C15.1, HIGD1AP12, RPS26P43, AF241726.2, RP11-402P6.6, DPM3, SPHK2, KIF17, RP11-68I18.2, SLC39A5, OR4F13P, ASGR2

Transcription factor: HIC2 (HIC ZBTB transcriptional repressor 2)
